# Staphylococcus Aureus

Organism: Homo sapiens
Source: Enrichr library PhenGenI Association 2021
Set type: genes mapped to variants associated with a trait
Resource: https://www.ncbi.nlm.nih.gov/gap/phegeni

Genes (26):
LINC01550 KAT2B MKLN1 UBE2E2 PNPLA5 PTPN3 CILK1 LINC02914 KIAA1652 BTNL2 HLA-DRA RELL1 ROBO1 HLA-DRB1 RPL21P45 PDE4B SORBS1 FGF3 MTND2P11 MRPL37P1 SLC1A2 TXNRD2 HLA-DRB6 FLRT2 GALC
ZNF532
